Organism: Mesocricetus auratus
Source: GenAge model organisms

Genes (1):
- Csnk1e (casein kinase 1, epsilon): manipulation: lifespan increase

Gene list: Unannotated genes
